Organism: Drosophila melanogaster
Source: Alliance of Genome Resources disease annotations
Evidence codes: IEA electronic annotation

Associated genes (1):
- bsk (basket): implicated via orthology, IEA based on MAPK8 (Hsa)

Disease: chronic mucocutaneous candidiasis
A candidiasis that refers to a heterogeneous group of disorders characterized by recurrent or persistent superficial fungal infections located in skin, located in mucous membrane, or located in nail due to T-cell defects, has-agent Candida species and has symptom scaling of skin lesions, has symptom thickening of nails, has symptom swollen periungal tissue, and has symptom scarring of the scalp.
Identifier: DOID:2058
Synonyms: chronic mucocutaneous candidiases
Parent terms: is a candidiasis; is a dermatomycosis; is a nail disease
